Organism: Mus musculus
Source: miEAA, miRBase Seed family mature

microRNAs (1):
- mmu-miR-331-3p

microRNA set: CCCCUGG
